Organism: Gallus gallus
Source: Gene Ontology annotations
Aspect: molecular function
Evidence codes: IBA biological aspect of ancestor; IEA electronic annotation

Genes annotated directly (1):
- IDH3A: enables, IEA; IBA

GO term: isocitrate dehydrogenase (NAD+) activity
Catalysis of the reaction: isocitrate + NAD+ = 2-oxoglutarate + CO2 + NADH.
Identifier: GO:0004449
Synonyms: isocitrate dehydrogenase (NAD) activity; isocitrate:NAD+ oxidoreductase (decarboxylating); NAD dependent isocitrate dehydrogenase activity; NAD isocitrate dehydrogenase activity; NAD isocitric dehydrogenase activity; NAD-linked isocitrate dehydrogenase activity
Parent terms: is a isocitrate dehydrogenase [NAD(P)+] activity
